Disease: pilomatrixoma
Species: Danio rerio
Database: Alliance of Genome Resources disease annotations
Description: A tumor composed of cells resembling those of the hair matrix, which undergo 'mummification' and may calcify. It is a relatively uncommon tumor, which may occur at any age from infancy. The majority of patients are under 20, and females are affected more than males. The lesion is usually a solitary deep dermal or subcutaneous tumor 3-30 mm in diameter, situated in the head, neck, or upper extremity. (From Rook et al., Textbook of Dermatology, 4th ed, p2401)
Identifier: DOID:5374
Synonyms: benign pilomatricoma; benign pilomatrixoma; Calcifying Epithelioma of Malherbe; Epithelioma Calcificans Of Malherbe; Malherbe calcifying epithelioma; pilomatricoma
Parent terms: is a hair follicle neoplasm; is a Basal Cell Neoplasms
Evidence codes: IEA electronic annotation

Associated genes (2):
- ctnnb1 (catenin beta 1): implicated via orthology, IEA based on CTNNB1 (Hsa)
- ctnnb2 (catenin, beta 2): implicated via orthology, IEA based on CTNNB1 (Hsa)
